# resistance to chemicals: decreased (acetic acid) (part 2 of 2)

Organism: Saccharomyces cerevisiae S288C
Source: Saccharomyces Genome Database phenotype annotations

Genes whose perturbation gives this phenotype, continued:
- PEX6: null, classical genetics PMID:18656474
- PFK2 (6-phosphofructokinase subunit beta): null, systematic mutation set, no growth observed relative to wt PMID:38419072
- PMR1: null, systematic mutation set, slight to moderate growth inhibition relative to wt PMID:38419072
- POC4: null, systematic mutation set, slight to moderate growth inhibition relative to wt PMID:38419072
- POP2: null, systematic mutation set, slight to moderate growth inhibition relative to wt PMID:38419072
- POR1: null, classical genetics PMID:23220089; null, classical genetics, increased sensitivity to acetic acid, an inducer of apoptosis PMID:25171321
- POS5: null, systematic mutation set, slight to moderate growth inhibition relative to wt PMID:38419072
- PPT2: null, systematic mutation set, slight to moderate growth inhibition relative to wt PMID:38419072
- PRO1: null, systematic mutation set, no growth observed relative to wt PMID:38419072
- PRP18: null, systematic mutation set, no growth observed relative to wt PMID:38419072
- PRS3: null, systematic mutation set, no growth observed relative to wt PMID:38419072
- PTK2: null, classical genetics, decreased resistance to acetic acid relative to wt cells PMID:38053573; null, classical genetics, hypersensitive PMID:39230763
- QCR2: null, systematic mutation set, slight to moderate growth inhibition relative to wt PMID:38419072
- RAI1: null, systematic mutation set, slight to moderate growth inhibition relative to wt PMID:38419072
- RBS1: null, systematic mutation set, slight to moderate growth inhibition relative to wt PMID:38419072
- RDI1: null, systematic mutation set, slight to moderate growth inhibition relative to wt PMID:38419072
- REF2: null, systematic mutation set, slight to moderate growth inhibition relative to wt PMID:38419072
- REG1 (protein phosphatase regulator REG1): null, systematic mutation set, slight to moderate growth inhibition relative to wt PMID:38419072
- REI1: null, systematic mutation set, slight to moderate growth inhibition relative to wt PMID:38419072
- RGP1: null, systematic mutation set, slight to moderate growth inhibition relative to wt PMID:38419072
- RIB4: null, systematic mutation set, inviable after 3 day exposure PMID:17644632; null, systematic mutation set, no growth observed relative to wt PMID:38419072
- RIC1 (Ric1p): null, systematic mutation set, slight to moderate growth inhibition relative to wt PMID:38419072
- RML2: null, systematic mutation set, slight to moderate growth inhibition relative to wt PMID:38419072
- RNR1 (ribonucleotide-diphosphate reductase subunit RNR1): null, systematic mutation set, slight to moderate growth inhibition relative to wt PMID:38419072
- RNR4: null, systematic mutation set, slight to moderate growth inhibition relative to wt PMID:38419072
- RPB4: null, systematic mutation set, slight to moderate growth inhibition relative to wt PMID:38419072
- RPB9: null, systematic mutation set, slight to moderate growth inhibition relative to wt PMID:38419072
- RPE1: null, systematic mutation set, slight to moderate growth inhibition relative to wt PMID:38419072; null, classical genetics, growth inhibited relative to wt in the presence of 60-75 mM acetic acid using spot assays PMID:38708451
- RPL12B: null, systematic mutation set, slight to moderate growth inhibition relative to wt PMID:38419072
- RPL13B: null, systematic mutation set, slight to moderate growth inhibition relative to wt PMID:38419072
- RPL16B (60S ribosomal protein uL13 RPL16B): null, systematic mutation set, slight to moderate growth inhibition relative to wt PMID:38419072
- RPL1B (60S ribosomal protein uL1 RPL1B): null, systematic mutation set, no growth observed relative to wt PMID:38419072
- RPL21A: null, systematic mutation set, slight to moderate growth inhibition relative to wt PMID:38419072
- RPL27A: null, systematic mutation set, slight to moderate growth inhibition relative to wt PMID:38419072
- RPL27B: null, systematic mutation set, slight to moderate growth inhibition relative to wt PMID:38419072
- RPL2B: null, systematic mutation set, slight to moderate growth inhibition relative to wt PMID:38419072
- RPL31A: null, systematic mutation set, slight to moderate growth inhibition relative to wt PMID:38419072
- RPL35A: null, systematic mutation set, slight to moderate growth inhibition relative to wt PMID:38419072
- RPL36A: null, classical genetics PMID:29158977
- RPL39: null, systematic mutation set, slight to moderate growth inhibition relative to wt PMID:38419072
- RPL43A: null, systematic mutation set, slight to moderate growth inhibition relative to wt PMID:38419072
- RPL8A: null, systematic mutation set, slight to moderate growth inhibition relative to wt PMID:38419072
- RPN4: null, systematic mutation set, slight to moderate growth inhibition relative to wt PMID:38419072
- RPP1A: null, systematic mutation set, slight to moderate growth inhibition relative to wt PMID:38419072
- RPP2B: null, systematic mutation set, slight to moderate growth inhibition relative to wt PMID:38419072
- RPS0B: null, systematic mutation set, slight to moderate growth inhibition relative to wt PMID:38419072
- RPS11A: null, systematic mutation set, slight to moderate growth inhibition relative to wt PMID:38419072
- RPS17A: null, systematic mutation set, slight to moderate growth inhibition relative to wt PMID:38419072
- RPS21B: null, systematic mutation set, slight to moderate growth inhibition relative to wt PMID:38419072
- RPS24A: null, systematic mutation set, slight to moderate growth inhibition relative to wt PMID:38419072
- RPS7A: null, systematic mutation set, slight to moderate growth inhibition relative to wt PMID:38419072
- RRF1: null, systematic mutation set, slight to moderate growth inhibition relative to wt PMID:38419072
- RSM18: null, systematic mutation set, slight to moderate growth inhibition relative to wt PMID:38419072
- RSM19: null, systematic mutation set, no growth observed relative to wt PMID:38419072
- RSM26: null, systematic mutation set, slight to moderate growth inhibition relative to wt PMID:38419072
- RSM7 (mitochondrial 37S ribosomal protein uS7m RSM7): null, systematic mutation set, slight to moderate growth inhibition relative to wt PMID:38419072
- RTC3: null, systematic mutation set, slight to moderate growth inhibition relative to wt PMID:38419072
- RTT10: null, systematic mutation set, slight to moderate growth inhibition relative to wt PMID:38419072
- RVS167: null, systematic mutation set, slight to moderate growth inhibition relative to wt PMID:38419072
- SAC1: null, systematic mutation set, no growth observed relative to wt PMID:38419072
- SAP30: null, classical genetics, greatly increased lag time before mutant begins growing under acetic acid stress PMID:20955010
- SCW11: null, classical genetics, decreased viability, and by extension lifespan, relative to wt cells on plates containing acetic aci PMID:37796660
- SET2: null, classical genetics, decreased viability, and by extension lifespan, relative to wt cells on plates containing acetic aci PMID:37796660; unspecified, classical genetics, decreased viability, and by extension lifespan, in the strain expressing polyubiquitination defectiv PMID:37796660
- SFB3: null, systematic mutation set, slight to moderate growth inhibition relative to wt PMID:38419072
- SHE4: null, systematic mutation set, no growth observed relative to wt PMID:38419072
- SIN4: null, systematic mutation set, slight to moderate growth inhibition relative to wt PMID:38419072
- SIW14 (putative tyrosine protein phosphatase SIW14): null, systematic mutation set, slight to moderate growth inhibition relative to wt PMID:38419072
- SKY1: null, systematic mutation set, slight to moderate growth inhibition relative to wt PMID:38419072
- SLG1: null, systematic mutation set, slight to moderate growth inhibition relative to wt PMID:38419072
- SLM3: null, systematic mutation set, slight to moderate growth inhibition relative to wt PMID:38419072
- SLM5: null, systematic mutation set, slight to moderate growth inhibition relative to wt PMID:38419072
- SND2: null, systematic mutation set, slight to moderate growth inhibition relative to wt PMID:38419072
- SNF2: null, systematic mutation set, no growth observed relative to wt PMID:38419072
- SNF6: null, systematic mutation set, slight to moderate growth inhibition relative to wt PMID:38419072
- SNF7: null, systematic mutation set, slight to moderate growth inhibition relative to wt PMID:38419072
- SNF8: null, systematic mutation set, slight to moderate growth inhibition relative to wt PMID:38419072
- SNT1 (Snt1p): null, systematic mutation set, slight to moderate growth inhibition relative to wt PMID:38419072
- SNT309: null, systematic mutation set, slight to moderate growth inhibition relative to wt PMID:38419072
- SNX41: null, systematic mutation set, slight to moderate growth inhibition relative to wt PMID:38419072
- SOD1 (superoxide dismutase SOD1): null, classical genetics, curcumin (300μM), curcumin decreased the resistance of mutant cells to acetic acid PMID:31659616
- SOD2: null, classical genetics, curcumin (300μM), curcumin decreased the resistance of mutant cells to acetic acid PMID:31659616
- SOH1: null, systematic mutation set, slight to moderate growth inhibition relative to wt PMID:38419072
- SPT20: null, systematic mutation set, slight to moderate growth inhibition relative to wt PMID:38419072
- SPT4: null, systematic mutation set, slight to moderate growth inhibition relative to wt PMID:38419072
- SPT7: null, systematic mutation set, slight to moderate growth inhibition relative to wt PMID:38419072
- SRB2 (Srb2p): null, systematic mutation set, slight to moderate growth inhibition relative to wt PMID:38419072
- SRB5: null, systematic mutation set, no growth observed relative to wt PMID:38419072
- SRB8: null, systematic mutation set, slight to moderate growth inhibition relative to wt PMID:38419072
- SSO2: null, systematic mutation set, slight to moderate growth inhibition relative to wt PMID:38419072
- SSQ1: null, systematic mutation set, no growth observed relative to wt PMID:38419072
- SST2 (GTPase-activating protein SST2): null, systematic mutation set, slight to moderate growth inhibition relative to wt PMID:38419072
- SSZ1: null, systematic mutation set, slight to moderate growth inhibition relative to wt PMID:38419072
- STP1: null, systematic mutation set, slight to moderate growth inhibition relative to wt PMID:38419072
- STP22: null, systematic mutation set, slight to moderate growth inhibition relative to wt PMID:38419072
- STP3: null, classical genetics, slightly increased lag time before mutant begins growing under acetic acid stress PMID:20955010
- SUB1: null, systematic mutation set, slight to moderate growth inhibition relative to wt PMID:38419072
- SUN4: null, classical genetics, decreased viability, and by extension lifespan, relative to wt cells on plates containing acetic aci PMID:37796660
- SUR2: null, classical genetics, moderately increased lag time before mutant begins growing under acetic acid stress PMID:20955010; null, systematic mutation set, slight to moderate growth inhibition relative to wt PMID:38419072
- SWA2: null, systematic mutation set, slight to moderate growth inhibition relative to wt PMID:38419072
- SWC5: null, systematic mutation set, slight to moderate growth inhibition relative to wt PMID:38419072
- SWI3: null, systematic mutation set, slight to moderate growth inhibition relative to wt PMID:38419072
- SWS2: null, systematic mutation set, slight to moderate growth inhibition relative to wt PMID:38419072
- SYC1: null, classical genetics, slightly increased lag time before mutant begins growing under acetic acid stress PMID:20955010
- SYO1: null, systematic mutation set, slight to moderate growth inhibition relative to wt PMID:38419072
- TAF14: null, systematic mutation set, slight to moderate growth inhibition relative to wt PMID:38419072
- TFB5: null, systematic mutation set, slight to moderate growth inhibition relative to wt PMID:38419072
- TGS1: null, systematic mutation set, slight to moderate growth inhibition relative to wt PMID:38419072
- THO2: null, systematic mutation set, slight to moderate growth inhibition relative to wt PMID:38419072
- THP1: null, systematic mutation set, slight to moderate growth inhibition relative to wt PMID:38419072
- TIF3: null, systematic mutation set, slight to moderate growth inhibition relative to wt PMID:38419072
- TMA23: null, systematic mutation set, slight to moderate growth inhibition relative to wt PMID:38419072
- TOM1 (E3 ubiquitin-protein ligase TOM1): null, systematic mutation set, no growth observed relative to wt PMID:38419072
- TOM5: null, systematic mutation set, slight to moderate growth inhibition relative to wt PMID:38419072
- TOP1: null, systematic mutation set, slight to moderate growth inhibition relative to wt PMID:38419072
- TOS3 (serine/threonine protein kinase TOS3): null, classical genetics, slightly increased lag time before mutant begins growing under acetic acid stress PMID:20955010
- TPD3: null, systematic mutation set, slight to moderate growth inhibition relative to wt PMID:38419072
- TPM1: null, systematic mutation set, slight to moderate growth inhibition relative to wt PMID:38419072
- TPO1 (polyamine transporter TPO1): null, classical genetics, moderately increased lag time before mutant begins growing under acetic acid stress PMID:20955010
- TPO2: null, classical genetics, slightly increased lag time before mutant begins growing under acetic acid stress PMID:20955010
- TRA1 (histone acetyltransferase TRA1): null, classical genetics, stationary, increased sensitivity to acidification of media by acetic acid relative to wt; buffering the media t PMID:36315064
- TRK1: null, systematic mutation set, slight to moderate growth inhibition relative to wt PMID:38419072
- TRP1: null, classical genetics PMID:23828602
- TRP3: null, systematic mutation set, slight to moderate growth inhibition relative to wt PMID:38419072
- TRP5: null, classical genetics PMID:23828602
- TUF1: null, systematic mutation set, slight to moderate growth inhibition relative to wt PMID:38419072
- TUP1: null, systematic mutation set, no growth observed relative to wt PMID:38419072
- UAF30: null, systematic mutation set, slight to moderate growth inhibition relative to wt PMID:38419072
- UBA4: null, systematic mutation set, slight to moderate growth inhibition relative to wt PMID:38419072
- UBP15: null, systematic mutation set, slight to moderate growth inhibition relative to wt PMID:38419072
- UBX2 (Ubx2p): null, systematic mutation set, slight to moderate growth inhibition relative to wt PMID:38419072
- UFO1 (SCF ubiquitin ligase complex subunit UFO1): null, systematic mutation set, slight to moderate growth inhibition relative to wt PMID:38419072
- UME6: null, systematic mutation set, slight to moderate growth inhibition relative to wt PMID:38419072
- URA3: null, classical genetics PMID:23828602
- URA4: null, classical genetics PMID:23828602
- URE2 (glutathione peroxidase): null, systematic mutation set, slight to moderate growth inhibition relative to wt PMID:38419072
- URM1: null, systematic mutation set, slight to moderate growth inhibition relative to wt PMID:38419072
- VAM7: null, systematic mutation set, slight to moderate growth inhibition relative to wt PMID:38419072
- VMA1 (H(+)-transporting V1 sector ATPase subunit A): null, systematic mutation set, slight to moderate growth inhibition relative to wt PMID:38419072
- VMA10: null, systematic mutation set, no growth observed relative to wt PMID:38419072
- VMA11: null, systematic mutation set, slight to moderate growth inhibition relative to wt PMID:38419072
- VMA16: null, systematic mutation set, slight to moderate growth inhibition relative to wt PMID:38419072
- VMA2: null, systematic mutation set, slight to moderate growth inhibition relative to wt PMID:38419072
- VMA3: null, systematic mutation set, slight to moderate growth inhibition relative to wt PMID:38419072
- VMA5: null, systematic mutation set, slight to moderate growth inhibition relative to wt PMID:38419072
- VMA7: null, systematic mutation set, slight to moderate growth inhibition relative to wt PMID:38419072
- VMA9: null, systematic mutation set, slight to moderate growth inhibition relative to wt PMID:38419072
- VPH1: null, systematic mutation set, slight to moderate growth inhibition relative to wt PMID:38419072
- VPH2: null, systematic mutation set, slight to moderate growth inhibition relative to wt PMID:38419072
- VPS1: null, systematic mutation set, slight to moderate growth inhibition relative to wt PMID:38419072
- VPS16: null, systematic mutation set, inviable after 3 day exposure PMID:17644632; null, systematic mutation set, slight to moderate growth inhibition relative to wt PMID:38419072
- VPS20: null, systematic mutation set, slight to moderate growth inhibition relative to wt PMID:38419072
- VPS24: null, systematic mutation set, slight to moderate growth inhibition relative to wt PMID:38419072
- VPS25: null, systematic mutation set, slight to moderate growth inhibition relative to wt PMID:38419072
- VPS28: null, systematic mutation set, slight to moderate growth inhibition relative to wt PMID:38419072
- VPS3: null, systematic mutation set, slight to moderate growth inhibition relative to wt PMID:38419072
- VPS33: null, systematic mutation set, slight to moderate growth inhibition relative to wt PMID:38419072
- VPS34: null, systematic mutation set, no growth observed relative to wt PMID:38419072
- VPS36: null, systematic mutation set, slight to moderate growth inhibition relative to wt PMID:38419072
- VPS52: null, systematic mutation set, slight to moderate growth inhibition relative to wt PMID:38419072
- VPS61: null, systematic mutation set, slight to moderate growth inhibition relative to wt PMID:38419072
- VPS63: null, systematic mutation set, slight to moderate growth inhibition relative to wt PMID:38419072
- VPS64 (Vps64p): null, systematic mutation set, slight to moderate growth inhibition relative to wt PMID:38419072
- VPS65: null, systematic mutation set, slight to moderate growth inhibition relative to wt PMID:38419072
- VPS71: null, systematic mutation set, slight to moderate growth inhibition relative to wt PMID:38419072
- VPS74: null, systematic mutation set, slight to moderate growth inhibition relative to wt PMID:38419072
- WHI5: null, systematic mutation set, slight to moderate growth inhibition relative to wt PMID:38419072
- XRN1: null, systematic mutation set, slight to moderate growth inhibition relative to wt PMID:38419072
- XRS2: null, systematic mutation set, slight to moderate growth inhibition relative to wt PMID:38419072
- YAF9 (YEATS domain-containing protein YAF9): null, systematic mutation set, slight to moderate growth inhibition relative to wt PMID:38419072
- YBL100C: null, systematic mutation set, slight to moderate growth inhibition relative to wt PMID:38419072
- YBR196C-B: null, systematic mutation set, slight to moderate growth inhibition relative to wt PMID:38419072
- YCL007C: null, systematic mutation set, no growth observed relative to wt PMID:38419072
- YDJ1: null, systematic mutation set, slight to moderate growth inhibition relative to wt PMID:38419072
- YDL032W: null, systematic mutation set, slight to moderate growth inhibition relative to wt PMID:38419072
- YDL172C: null, systematic mutation set, slight to moderate growth inhibition relative to wt PMID:38419072
- YDR433W: null, systematic mutation set, slight to moderate growth inhibition relative to wt PMID:38419072
- YEL045C: null, systematic mutation set, slight to moderate growth inhibition relative to wt PMID:38419072
- YFR035C: null, systematic mutation set, slight to moderate growth inhibition relative to wt PMID:38419072
- YGL007C-A (uncharacterized protein): null, systematic mutation set, slight to moderate growth inhibition relative to wt PMID:38419072
- YGL024W: null, systematic mutation set, slight to moderate growth inhibition relative to wt PMID:38419072
- YGL041C-B: null, systematic mutation set, slight to moderate growth inhibition relative to wt PMID:38419072
- YGL218W: null, systematic mutation set, slight to moderate growth inhibition relative to wt PMID:38419072
- YGP1: null, classical genetics, slightly increased lag time before mutant begins growing under acetic acid stress PMID:20955010
- YGR064W: null, systematic mutation set, slight to moderate growth inhibition relative to wt PMID:38419072
- YGR160W: null, systematic mutation set, slight to moderate growth inhibition relative to wt PMID:38419072
- YGR228W: null, systematic mutation set, slight to moderate growth inhibition relative to wt PMID:38419072
- YHR050W-A (uncharacterized protein): null, systematic mutation set, slight to moderate growth inhibition relative to wt PMID:38419072
- YHR175W-A: null, systematic mutation set, slight to moderate growth inhibition relative to wt PMID:38419072
- YHR180W: null, systematic mutation set, no growth observed relative to wt PMID:38419072
- YJL120W: null, systematic mutation set, slight to moderate growth inhibition relative to wt PMID:38419072
- YJL175W: null, systematic mutation set, no growth observed relative to wt PMID:38419072
- YJR018W: null, systematic mutation set, slight to moderate growth inhibition relative to wt PMID:38419072
- YJR114W: null, systematic mutation set, slight to moderate growth inhibition relative to wt PMID:38419072
- YKL096C-B (uncharacterized protein): null, systematic mutation set, slight to moderate growth inhibition relative to wt PMID:38419072
- YKL118W: null, systematic mutation set, slight to moderate growth inhibition relative to wt PMID:38419072
- YKL169C: null, systematic mutation set, slight to moderate growth inhibition relative to wt PMID:38419072
- YLR358C: null, systematic mutation set, slight to moderate growth inhibition relative to wt PMID:38419072
- YME1: null, systematic mutation set, slight to moderate growth inhibition relative to wt PMID:38419072
- YML012C-A: null, systematic mutation set, slight to moderate growth inhibition relative to wt PMID:38419072
- YMR031W-A: null, systematic mutation set, slight to moderate growth inhibition relative to wt PMID:38419072
- YMR242W-A: null, systematic mutation set, slight to moderate growth inhibition relative to wt PMID:38419072
- YNL134C: null, systematic mutation set, slight to moderate growth inhibition relative to wt PMID:38419072
- YNL170W: null, systematic mutation set, slight to moderate growth inhibition relative to wt PMID:38419072
- YOR331C: null, systematic mutation set, slight to moderate growth inhibition relative to wt PMID:38419072
- YPL038W-A: null, systematic mutation set, slight to moderate growth inhibition relative to wt PMID:38419072
- YPT6: null, systematic mutation set, slight to moderate growth inhibition relative to wt PMID:38419072
- YVH1: null, systematic mutation set, no growth observed relative to wt PMID:38419072
- ZNF1: null, classical genetics, severe growth inhibition relative to wt in the presence of 75 mM acetic acid using spot assays, and  PMID:38708451
- ZUO1: null, systematic mutation set, no growth observed relative to wt PMID:38419072
- ZWF1: null, systematic mutation set, no growth observed relative to wt PMID:38419072; null, classical genetics, growth completely inhibited in the presence of 60-75 mM acetic acid using spot assays, significantly PMID:38708451; null, classical genetics, glucose-containing, partial inhibition of growth at 15 mM acetic acid, strong inhibition at 20–30 mM and complete inhibi PMID:39273244

Parent terms: is a resistance to chemicals: decreased
